# cone-rod dystrophy 2

Organism: Mus musculus
Source: Rat Genome Database disease ontology annotations
Evidence codes: IAGP association of genotype and phenotype; ISO sequence orthology

A cone-rod dystrophy that has material basis in heterozygous mutation in the CRX gene on chromosome 19q13.

Genes annotated directly (3):
- Crx (cone-rod homeobox): IAGP from MouseDO; ISO from OMIM; ISO from ClinVar PMID:10874321
- Iqcb1 (IQ calmodulin-binding motif containing 1): ISO from OMIA PMID:15064680
- Prom1 (prominin 1): ISO from ClinVar PMID:26153215

Identifier: DOID:0111005
Synonyms: CORD2; CRD2; RCRD2; retinal cone-rod dystrophy 2
Parent terms: is a cone-rod dystrophy; is a retinitis pigmentosa
